Organism: Homo sapiens
Source: miEAA, miRPathDB GO Biological process mature

microRNAs (1):
hsa-miR-4799-5p

microRNA set: positive regulation of mitochondrial depolarization
